Organism: Homo sapiens
Source: Probes & Drugs

Targets (5):
- SMN1 (survival of motor neuron 1, telomeric): biochemical pActivity 5.0
- MAPT (microtubule associated protein tau): biochemical pActivity 4.35
- LEF: biochemical pActivity 5.4
- POLB (DNA polymerase beta): biochemical pActivity 6.5
- ALDH1A1 (aldehyde dehydrogenase 1 family member A1): biochemical pActivity 4.55

Compound: PD228140
